# ML045 Analog

Organism: Homo sapiens
Source: Probes & Drugs

Targets (6):
- APP (amyloid beta precursor protein): biochemical pActivity 4.92
- EGFR (epidermal growth factor receptor): cellular pActivity 5.39
- HTT (huntingtin): biochemical pActivity 5.75
- LMNA (lamin A/C): biochemical pActivity 7.5
- MAPK1 (mitogen-activated protein kinase 1): biochemical pActivity 4.4
- RORC (RAR related orphan receptor C): biochemical pActivity 6.1
